Organism: Sus scrofa
Source: Gene Ontology annotations
Aspect: molecular function
Evidence codes: IBA biological aspect of ancestor; IEA electronic annotation; ISS sequence or structural similarity

Genes annotated directly (7):
- FIGN: enables, IBA
- FIGNL1 (fidgetin like 1): enables, IBA
- FIGNL2: enables, IBA
- KATNA1 (katanin catalytic subunit A1): enables, IEA; IBA
- KATNAL1 (katanin catalytic subunit A1 like 1): enables, IEA; IBA
- KATNAL2 (katanin catalytic subunit A1 like 2): enables, IEA
- SPAST (spastin): enables, IEA; IBA; ISS

GO term: microtubule severing ATPase activity
Catalysis of the reaction: ATP + H2O = ADP + phosphate. Catalysis of the severing of a microtubule at a specific spot along its length, coupled to the hydrolysis of ATP.
Identifier: GO:0008568
Synonyms: ATP phosphohydrolase (tubulin-dimerizing); microtubule-severing ATPase activity
Parent terms: is a polypeptide conformation or assembly isomerase activity; is a catalytic activity, acting on a protein; is a ATP-dependent activity; is a microtubule destabilizing activity
